Organism: Homo sapiens
Source: Harmonizome dataset TISSUES Curated Tissue Protein Expression Evidence Scores
Set type: tissue
Association: protein-tissue associations by integrating evidence from manual literature curation
Measurement: association by literature curation

Genes (10):
- SLC2A3 (solute carrier family 2 member 3)
- CD44 (CD44 molecule (IN blood group))
- HSPA5 (heat shock protein family A (Hsp70) member 5)
- SYVN1 (synoviolin 1)
- CHI3L2 (chitinase 3 like 2)
- SLC2A1 (solute carrier family 2 member 1)
- GDF5 (growth differentiation factor 5)
- CILP (cartilage intermediate layer protein)
- SLC2A9 (solute carrier family 2 member 9)
- AQP1 (aquaporin 1 (Colton blood group))

Gene list: articular cartilage
A thin layer of cartilage, usually hyaline, on the articular surface of bones in synovial joints. (BRENDA Tissue and Enzyme Source Ontology, BTO_0001572)
